negative regulation of SMAD protein signal transduction
Macaca mulatta, Gene Ontology annotations

Any process that decreases the rate, frequency or extent of the SMAD protein signaling pathway.

Identifier: GO:0060392
Parent terms: is a regulation of SMAD protein signal transduction; is a negative regulation of transmembrane receptor protein serine/threonine kinase signaling pathway; is a negative regulation of intracellular signal transduction
Regulates: negatively regulates SMAD protein signal transduction
Aspect: biological process
Evidence codes: IBA biological aspect of ancestor; IEA electronic annotation

Genes annotated directly (1):
- FAM89B (family with sequence similarity 89 member B): involved in, IBA; IEA

Genes annotated directly: involved in, IEA (17):
SMAD7, SKI, LDLRAD4, TGFBR3, NOG, VEPH1, CILP, DKK1, GDF15, UCMA, EID2, GREM1, PMEPA1, EMILIN1, SMAD6, OVOL2, PIN1
